Organism: Gallus gallus
Source: Gene Ontology annotations
Aspect: molecular function
Evidence codes: IBA biological aspect of ancestor; IDA direct assay; IEA electronic annotation; IMP mutant phenotype; ISS sequence or structural similarity; TAS traceable author statement

Genes annotated directly (12):
- AK1 (adenylate kinase 1): enables, TAS PMID:1958702
- CIB1 (calcium and integrin binding family member 1): enables, IBA
- DUT (deoxyuridine triphosphatase): enables, IEA; IBA
- ILK (integrin linked kinase): enables, ISS; IEA
- LOC769866 (hypoxanthine-guanine phosphoribosyltransferase-like): enables, IBA
- MSH2 (mutS homolog 2): contributes to, IEA
- MSH6 (mutS homolog 6): contributes to, IEA
- MYH11 (myosin, heavy chain 11, smooth muscle): enables, IMP PMID:9147986; IMP PMID:9741621
- MYL6 (myosin, light chain 6, alkali, smooth muscle and non-muscle): enables, IMP PMID:9741621
- NUDT19 (nudix hydrolase 19): enables, ISS; IEA
- RAN (RAN, member RAS oncogene family): enables, ISS; IEA
- SIK1 (salt inducible kinase 1): enables, IDA PMID:11027514; IEA

Genes annotated directly: enables, IEA (166):
THG1L, ADSS1, IDH3A, NUDT5, ATP9A, DHX36, HACL1, NPR2, STK26, POLK, RPS6KA1, ADCY1, NT5C3A, POLH, FARSB, PPA1, CDC123, MAST3, ITGB1, WRN, BRSK1, TSSK3, SRPK1, ENOPH1, GCLC,
ATP8B2, ATP11A, STK4, PDXK, MAPK12, MAP3K7, ADCY2, MTG2, RPS6KA5, PRPSAP1, MORC1, PRPSAP2, PRPS2, GTPBP4, PGM3, IRAK4, ATP11C, ABL1, EXTL3, NIM1K, GUCY2D, SIK2, ADCY3, STK38, MAP3K5,
ERN1, XXYLT1, NUAK2, ADCY5, DYRK3, IDH1, RPS6KA3, PRPS1L1, TKT, PPA2, PPM1B, A0A8V0Z941, NT5C1A, GSS, SETD6, PRIM1, NUDT12, EXD2, LIG4, DIS3L2, GUCY1A2, GUCY1A3, PGM1, ADPGK, A0A8V1A9M9,
IDH3B, POLQ, ATP10B, PPM1A, HYDIN, ATP10D, WEE1, GEN1, MAST2, NLK, ATP8B3, ATP8A1, MTPAP, RNASEH1, RAP2A, ENO1, ATP8B1, GTPBP3, GTPBP6, ADCY7, PGM2, ARF1, LATS1, SUCLA2, ENO2,
CERK, PLSCR1, CDK2, ENO3, LOC107050335, ENO4, DRG1, GUCY2C, PDXP, A0A8V0XVJ6, ADPRH, RPS6KA2, ATP8B4, A0A8V0XPS2, ERN2, ATP10A, UBA2, WEE2, ENDOG, MAST4, TSSK6, DRG2, ATP9B, ENDOV, GTPBP10,
ADSS2, PKLR, LOC431640, LRRK2, ANGEL2, LOC770392, ATP8A2, NT5C3B, AASDHPPT, MAP3K20, POLR3A, SNRK, RPS6KA6, PINK1, IDH2, ITPK1, ADCY6, POLR1A, COMT, PGP, PLK1, EYA2, XYLT2, NT5C1B, LOC107055115,
ABL2, SRPK2, ATP11B, MAP3K6, ICK, GTPBP8, RP2, SUCLG2, PIF1, ILVBL, NUDT7, REXO2, NEK6, ADCY9, PCK1, FOXK2

Genes annotated directly: enables, IEA; ISS (6):
ADPRHL2, ME1, MTHFD2, RHOT1, RHOT2, STK11

Genes annotated directly: enables, IBA; IEA (4):
- CIB3 (calcium and integrin binding family member 3)
- EPHX2 (epoxide hydrolase 2)
- FEN1 (flap structure-specific endonuclease 1)
- SRR (serine racemase)

Genes annotated directly: enables, ISS (9):
DYRK2 FARSA GNAI1 HPGDS HPRT1 TDP2 TESC TOP2A TUFM

GO term: magnesium ion binding
Binding to a magnesium (Mg) ion.
Identifier: GO:0000287
Synonyms: magnesium binding; Mg binding
Parent terms: is a metal ion binding
